# nephrotic syndrome type 12

Organism: Homo sapiens
Source: Rat Genome Database disease ontology annotations
Evidence codes: IAGP association of genotype and phenotype

A familial nephrotic syndrome characterized by early childhood onset of steroid-resistant progressive renal failure with focal segmental glomerulosclerosis that has material basis in homozygous or compound heterozygous mutation in the NUP93 gene on chromosome 16q13.

Genes annotated directly (2):
- BMP7 (bone morphogenetic protein 7): IAGP from ClinVar PMID:25741868
- NUP93 (nucleoporin 93): IAGP from ClinVar; IAGP from OMIM; IAGP from ClinVar PMID:25741868; 2 more

Identifier: DOID:0080387
Synonyms: NPHS12; NUP93-RELATED CONDITION; NUP93-RELATED DISORDERS
Parent terms: is a autosomal recessive disease; is a familial nephrotic syndrome
